Shock, Hemorrhagic
Homo sapiens, Comparative Toxicogenomics Database

Identifier: MESH:D012771

Marker or mechanism genes (7):
- CXCL1 (C-X-C motif chemokine ligand 1): PMID 21192278
- CXCL2 (C-X-C motif chemokine ligand 2): PMID 21192278
- ICAM1 (intercellular adhesion molecule 1): PMID 21192278
- IL6 (interleukin 6): PMID 21192278
- MPO (myeloperoxidase): PMID 21192278
- SLC9A1 (solute carrier family 9 member A1): PMID 17724433
- TNF (tumor necrosis factor): PMID 21192278
